negative regulation of mast cell proliferation
Rattus norvegicus, Gene Ontology annotations

Any process that stops, prevents or reduces the rate or extent of mast cell proliferation.

Identifier: GO:0070667
Synonyms: down regulation of mast cell proliferation; down-regulation of mast cell proliferation; downregulation of mast cell proliferation
Parent terms: is a negative regulation of leukocyte proliferation; is a regulation of mast cell proliferation
Regulates: negatively regulates mast cell proliferation
Aspect: biological process
Evidence codes: ISO sequence orthology; ISS sequence or structural similarity

Genes annotated directly (2):
- Enpp3 (ectonucleotide pyrophosphatase/phosphodiesterase 3): involved in, ISS; ISO
- Lyn (LYN proto-oncogene, Src family tyrosine kinase): involved in, ISS; ISO
